microRNA set: protein localization to lipid droplet (GO:1990044)
Species: Mus musculus
Database: miEAA, GO Annotations indirect mature

microRNAs (11):
- mmu-miR-101b-3p
- mmu-miR-144-3p
- mmu-miR-291b-3p
- mmu-miR-335-3p
- mmu-miR-335-5p
- mmu-miR-340-5p
- mmu-miR-350-3p
- mmu-miR-362-5p
- mmu-miR-451a
- mmu-miR-669f-3p
- mmu-miR-875-5p
